# MBD3

Organism: Homo sapiens
Source: Harmonizome dataset NURSA Protein-Protein Interactions
Set type: interacting protein
Association: protein-protein associations by co-occurrence of proteins in complexes recovered using IP-MS
Measurement: protein complex by immuno-precipitation followed by mass spectrometry

methyl-CpG binding domain protein 3. DNA methylation is the major modification of eukaryotic genomes and plays an essential role in mammalian development. This gene belongs to a family of nuclear proteins which are characterized by the presence of a methyl-CpG binding domain (MBD). The encoded protein is a subunit of the NuRD, a multisubunit complex containing nucleosome remodeling and histone deacetylase activities. Unlike the other family members, the encoded protein is not capable of binding to methylated DNA. The protein mediates the association of metastasis-associated protein 2 with the core histone deacetylase complex. Alternative splicing results in multiple transcript variants of this gene. [provided by RefSeq, Jul 2013] (NCBI Entrez Gene Database, 53615)

Genes (5):
- MTA3 (metastasis associated 1 family member 3)
- MTA1 (metastasis associated 1)
- MBD2 (methyl-CpG binding domain protein 2)
- GATAD2B (GATA zinc finger domain containing 2B)
- GATAD2A (GATA zinc finger domain containing 2A)

Link: http://www.ncbi.nlm.nih.gov/gene/53615
